Organism: Homo sapiens
Source: miRecords validated targets

Validated targets (12):
- SOCS1 (suppressor of cytokine signaling 1): PMID 18728182
- THBS1 (thrombospondin 1): PMID 20299512
- TNF-Œ±: PMID 21271217
- PTEN (phosphatase and tensin homolog): PMID 14697198
- ESR1 (estrogen receptor 1): PMID 20080637
- CCN2 (cellular communication network factor 2): PMID 20305691
- BMPRII: PMID 19390056
- ATXN1 (ataxin 1): PMID 18758459
- BCL2L11 (BCL2 like 11): PMID 18728182; PMID 20299512
- ERBB4 (erb-b2 receptor tyrosine kinase 4): PMID 19885849
- CCND1 (cyclin D1): PMID 20133739
- NR4A2 (nuclear receptor subfamily 4 group A member 2): PMID 19885849

microRNA: hsa-miR-19a
